Organism: Dictyostelium discoideum
Source: Gene Ontology annotations
Aspect: molecular function
Evidence codes: IBA biological aspect of ancestor

Genes annotated directly: enables, IBA (4):
DDB_G0291794 DDB_G0267886 DDB_G0282161 DDB_G0269994

Further genes annotated to more specific terms (12):
DDB_G0279425, culD, culE, culB, DDB_G0292428, DDB_G0273643, culA, DDB_G0272214, culC, DDB_G0272975, DDB_G0273381, DDB_G0277075

GO term: ubiquitin-like protein ligase binding
Binding to a ubiquitin-like protein ligase, such as ubiquitin-ligase.
Identifier: GO:0044389
Synonyms: E3 protein ligase binding; small conjugating protein ligase binding
Parent terms: is a enzyme binding
Child terms with annotated genes: ubiquitin protein ligase binding (12)
